# gga-miR-1619

Organism: Gallus gallus
Source: miRDB v6.0
Method: targets predicted by MirTarget, scored from 50 to 100; a score above 80 is most likely real

Predicted targets, score 80 to 90 (69):
ANKLE2 LRRC17 PDZRN3 UBN1 BARD1 PROM1 NKTR FOXN3 TRAF5 BCAT1 LZTFL1 HN1L CRMP1 PCDH7 TTC7B PSMG1 CDK15 NAALADL2 WBP2NL CLSTN2 COL22A1 NEFL ATAD2B CACNA1C SAR1B
ABHD6 RBMS3 BLZF1 ARHGAP36 CLTCL1 LOC427240 GPR39 ATAD1 MAP6 RNF182 GPR12 CALHM4 SMAD7B EIF2AK2 GPR82 PDPK1 RPS6KA6 DNAJC10 LOC101747500 ST3GAL1 CELF1 RGS7 CDC16 ANTXRL CBP2B1
KPNA2 BIRC6 RPS12 SLC34A2 SIAH3 MTR ENPP6 TMEM161B RAB43 SNAP23 TAB3 CARS ARPC1B EPHA7 MAT2L SCNN1A BLOC1S6 DPY19L3 TRPM1

Predicted targets, score 90 to 100 (15):
- GABRA4 (gamma-aminobutyric acid type A receptor alpha4 subunit)
- UBE2B (ubiquitin conjugating enzyme E2 B)
- DPY19L1 (dpy-19 like 1)
- ROBO2 (roundabout guidance receptor 2)
- TLCD4 (TLC domain containing 4)
- TMX3 (thioredoxin related transmembrane protein 3)
- HIC2 (hypermethylated in cancer 2)
- FAM20C (FAM20C golgi associated secretory pathway kinase)
- RASA1 (RAS p21 protein activator 1)
- NUDT7 (nudix hydrolase 7)
- ANAPC10 (anaphase promoting complex subunit 10)
- NEURL1 (neuralized E3 ubiquitin protein ligase 1)
- ELP2 (elongator acetyltransferase complex subunit 2)
- REEP3 (receptor accessory protein 3)
- CILP (cartilage intermediate layer protein)

Transcript models since retired from RefSeq, score 80 or more (93):
- XM_001233671
- XM_004939076
- XM_004941208
- XM_004941832
- XM_004947062
- XM_004947063
- XM_004947064
- XM_004947065
- XM_004947066
- XM_004947068
- XM_015275701
- XM_015275959
- XM_015277475
- XM_015277735
- XM_015278160
- XM_015278982
- XM_015278983
- XM_015278985
- XM_015281144
- XM_015281146
- XM_015281746
- XM_015281748
- XM_015282486
- XM_015283081
- XM_015283610
- XM_015283761
- XM_015283762
- XM_015283763
- XM_015283765
- XM_015283946
- XM_015284110
- XM_015284111
- XM_015284113
- XM_015285750
- XM_015285818
- XM_015286157
- XM_015286441
- XM_015286464
- XM_015286473
- XM_015286485
- XM_015286498
- XM_015286507
- XM_015286510
- XM_015286547
- XM_015286558
- XM_015286578
- XM_015286581
- XM_015286584
- XM_015286585
- XM_015286598
- XM_015286607
- XM_015286633
- XM_015286643
- XM_015286652
- XM_015286657
- XM_015287740
- XM_015287741
- XM_015287742
- XM_015287743
- XM_015289177
- XM_015289410
- XM_015289473
- XM_015289475
- XM_015289830
- XM_015290629
- XM_015290912
- XM_015290913
- XM_015290914
- XM_015292252
- XM_015296702
- XM_015296703
- XM_015296705
- XM_015296708
- XM_015296712
- XM_015296714
- XM_015298528
- XM_015298532
- XM_015298535
- XM_015298548
- XM_015298556
- XM_015298560
- XM_015298564
- XM_015298573
- XM_015298594
- XM_015298603
- XM_015298609
- XM_015298613
- XM_015298618
- XM_015298628
- XM_015301205
- XM_015302242
- XM_416734
- XM_418494
